Organism: Homo sapiens
Source: GeneSigDB
Tissue: Lymphoma
Study organism: Human
Platform: affy_U133A
Source paper: PMID 16627760, Table1b1

Genes (53):
AC026740.1, AKAP13, ALX4, CD34, CD69, CDC42EP3, CLEC2B, CTDSPL, EEF2, EIF3D, EIF3L, EIF4B, EMP1, FAU, FXYD5, IL12RB1, ITGA6, KLF10, MACO1, MXRA7, NDRG1, OLFML2A, RAB14, RAB1A, RNF139,
RP11-864I4.1, RPL13, RPL13A, RPL22, RPL27, RPL37A, RPL5, RPL6, RPL7, RPLP0, RPS16, RPS19, RPS20, RPS28, RPS5, RPS6, RPS9, RSL24D1, SLC38A2, SNORD58A, STAM, SYPL1, TBC1D15, TMED2, TMEM87A,
TOMM20, TPT1, VAMP3

Signature: Lymphoma_Flotho06_53genes
Table 1b. Genes significantly associated with MRD on day 46: Genes overexpressed in MRD 
